# HMGA1 (high mobility group AT-hook 1)

Organism: Homo sapiens
Source: ChEA3 tissue library, lung
Content: genes co-expressed with the factor in samples of this tissue

Co-expressed genes (300):
DVL1, VARS1, SAPCD2, NACC1, RPL8, BOP1, MROH6, PPP1R14B, ATAD3A, NELFB, RARG, SLC25A10, SPINDOC, AC005077.14, ACTG1, SCRIB, AHCY, SLC2A4RG, SLC16A3, TTLL12, SART1, FBXL19, LMNB2, EPHA2, ENO1,
IRAK1, TRAF7, PYCR1, LIMK1, DRAP1, ZNF598, RECQL4, RNF26, SLC25A22, CCDC85B, ALYREF, CDCA5, PLCB3, HSF1, TPD52L2, FAM3C, FGFRL1, RANGAP1, RP13-685P2.7, DDX54, MRGBP, MEN1, ZNF768, CRABP2, FOSL1,
NR2F6, RPS6KA4, RAC3, TOR4A, GANAB, ERCC2, PKM, SSRP1, HDGF, AP1S1, RPUSD1, KLF16, IFRD2, NT5E, EIF4G1, HPDL, PTPA, PRSS22, CDT1, PRPF19, GCN1, BAG6, NOC2L, ZMYND19, PRRC2A,
RBBP8NL, ADRA1B, ATXN2L, PPM1G, ZNF865, TACC3, ENTR1, PLK1, SCAF1, POLD1, TCOF1, NIBAN2, FASN, PCNX3, SMIM45, CIZ1, TRMT61A, MRPL12, U2AF2, RNF40, ZBTB12, RUMY4, KIF2C, EIF3C, SLC52A2,
KCTD5, RABL6, ZNF512B, LARP1, MTA1, FAM3C2P, ARPC1A, RHPN1, LRRC8A, H2AX, LINC03040, NIPSNAP1, TMEM250, PSMD2, MAP3K9, HNRNPL, FSCN1, SMPD4, UBQLN4, PHF19, SMARCB1, FOXM1, CARM1, ZNF787, GIPC1,
SCYL1, PROM2, KLC2, NPBWR1, FBXO36P1, PHLDA1, CCT5, RAI1, SF3B2, TK1, STOML2, RUMY2, MCM7, PLEC, NUP188, CCT7, LMNB1, EEF1G, AC012501.3, POC1A, NAT14, INTS1, UBE2O, CAPN15, CANT1,
MAGEA6, BTBD2, PTBP1, KLHL17, KHSRP, CPSF1, ADAM15, TSSK5P, DYNC2I2, LHX1, TAF6, SHMT2, TRAP1, PERM1, TBL3, KIFC1, CHMP1A, ZC3H18, TELO2, BYSL, RRS1, MAGEA3, HGS, TMEM54, RIN1,
RCC2, SYCE1, THAP4, RUMY3, BCL9L, TMEM201, ARHGDIA, SLC27A4, DEPDC1B, CIB3, CAPN1, LYPLA2, C6orf15, FTSJ3, PUF60, SHB, MGAT4B, TCF3, CDCA4, DNAAF5, MAGEA2, PPP6R1, CDC25A, TNFRSF12A, TUBB4B,
RPS2, PES1, ITGA3, ENTREP3, UNG, YBX1, MCM4, GNB2, RP11-344N17.15, JPT1, KIF4A, GPS1, MCM2, DUS1L, EIF5A, GTSE1, CDC20, CSAG1, PAICS, EIF4H, XRCC3, TPX2, SLC33A2, TBC1D10B, NCAPD2,
KLK6, GRIN2D, PAK4, B3GNT3, RP11-381E24.1, GAR1, CCDC86, PRMT1, ADRM1, RAVER1, TOMM40, CTU2, LRRC42, GMEB2, RP13-128O4.3, HNRNPUL1, INF2, SEMA4B, RP11-344N17.3, NOB1, BCAN, ABHD16B, ATIC, FBXO41, FBRSL1,
RACGAP1, GPRIN1, ARL2BPP4, PCGF2, LRP5, CNOT3, TRIM28, BNIP3P6, FOXK2, CARD10, FBL, ELFN2, SPTBN2, STX1A, MAGEA2B, IPO4, DLST, CPTP, RP11-88I21.1, KRT19, IMPDH2, STIP1, WRNIP1, FER1L4, SRSF9,
ESRRA, CHAF1A, LTBP3, EIF3D, TONSL, RP11-565P22.6, AKT1S1, SMYD5, CDKN2A, SPAG5, ENTPD6, COASY, GPAA1, OTUB2, SGTA, CPSF4, HIRA, WIZ, TUBB, ZNF488, PRMT5, RP11-73M18.2, KRT80, OR56A3, ARMC6
